GO term: response to peptide hormone
Species: Macaca mulatta
Database: Gene Ontology annotations
Description: Any process that results in a change in state or activity of a cell or an organism (in terms of movement, secretion, enzyme production, gene expression, etc.) as a result of a peptide hormone stimulus. A peptide hormone is any of a class of peptides that are secreted into the blood stream and have endocrine functions in living animals.
Identifier: GO:0043434
Synonyms: response to peptide hormone stimulus; response to polypeptide hormone stimulus
Parent terms: is a response to hormone; is a response to nitrogen compound; is a response to oxygen-containing compound
Child terms with annotated genes: response to insulin (112); response to glucagon (15); response to luteinizing hormone (5); response to corticotropin-releasing hormone (5); response to growth hormone (23); cellular response to peptide hormone stimulus (157); response to gonadotropin-releasing hormone (5); response to thyrotropin-releasing hormone (1); response to angiotensin (17)
Aspect: biological process
Evidence codes: IBA biological aspect of ancestor; IEA electronic annotation

Genes annotated directly (1):
- STAT3 (signal transducer and activator of transcription 3): involved in, IBA; IEA

Genes annotated directly: involved in, IBA (13):
AKT2, LOC711810, LOC716890, PRLH, REG1A, REG1B, REG3G, STAT1, STAT2, STAT4, STAT5A, STAT5B, STAT6

Further genes annotated to more specific terms (178):
SIRT1, CA2, MTCL2, CSH2, AHCYL1, RETN, FOXC2, SOS1, ZBED3, PIK3R2, SOS2, ROCK1, NR4A1, EIF6, JAK3, SRC, A0A5F8AE49, PRKAR1A, CYP11B2, FOXO1, NDEL1, MAPKAP1, AGT, PRKACA, INPP5K,
IRS4, A0A1D5R147, A1BG, NR4A3, ZBTB7B, TRPV4, APPL1, RELA, EPRS1, F7B371, RAB31, GHR, PDPK1, DNAI1, ZDHHC7, ZFP36L1, SLC2A4, CPEB2, KAT2B, NR4A2, AKT1, GSK3B, C2CD5, GHRHR, BCAR3,
JAK1, TYK2, MAS1, ADCY1, CRHBP, EGR1, AKT3, LPIN1, GLP2R, APC, ACE, CRHR1, SLC30A10, DENND4C, GH1, KCNQ1, LOC718474, HRAS, PIK3R1, NPR2, PRKDC, TSHR, GPR173, ADCY2, CAMK2A,
CAPN10, SLC27A1, RHOQ, AGTR1, EDNRA, INSR, GRB2, SORT1, IRS1, ADCY6, GOT1, IGFBP2, PKLR, GPLD1, ADCY5, CSH4, PCK1, JAK2, GRB10, CYP11A1, GNRHR2, ADCY4, LEP, POU4F2, INHBB,
TCF12, RARRES2, PPARG, IGF2, PRKCZ, SLC2A1, PDK2, CAV2, ENPP1, GNRHR, MAPK1, LHCGR, ADIPOQ, INS, GCGR, MTOR, FOXO4, PCK2, OGT, IGFBP5, PIK3R3, SHC1, AGTR2, MEAK7, TGFBR3,
USF1, CSH3, IGF1, PRKCD, ADCY7, LPIN3, SYAP1, BGLAP, PIK3CA, TRIB3, LOC710798, INSRR, RB1, GLP1R, CRHR2, GCG, INSIG2, FER, SESN3, OTOP1, ACTN2, IGF1R, SOCS7, INSIG1, NFKB1,
CRY1, SLC27A4, MAPK3, CRY2, PLA2G2A, STXBP4, PCSK9, TBC1D4, RAF1, LPIN2, GRB14, PRKCI, TSC1, CYP11B1, CREB1, PARP1, SLC39A14, GPER1, HDAC9, PDK4, TRIM16, LOC114669853, AGTRAP, GHV, SOCS2,
EDN1, IRS2, PRKAR1B
